Organism: Homo sapiens
Source: ChEA3, GTEx co-expression library
Content: the 300 genes whose expression follows the factor's most closely across GTEx samples

Co-expressed genes (300):
NT5C3B CFAP36 PLEKHA3 COPRS IFT43 MYEF2 DMWD RANBP3 NSMCE1 RABAC1 PNMA1 MANBAL PRAF2 SPACA6 VPS36 GRIK5 IFT38 NUDC ZNF667-AS1 IQCE HDGFL3 IFT22 RPS6KC1 TCEAL3 SELENOM
DACT3 ANKRD42 WASHC3 CASP2 MCRIP1 SNAPC2 AGPAT1 MAGEH1 PLEKHO1 TSPAN14 TESK1 NME4 SLC39A13 INO80D MYG1 N4BP1 MEA1 MIR497HG DACT3-AS1 NME7 ARL6IP4 MAP9 AKIRIN1 DDI2 MAP3K1
MORF4L1 TMEM8B HABP4 BRD3OS DYRK4 LNP1 GPR157 SPINDOC PDE6D KDM7A FAAP20 PHF1 ALG6 JAM3 C1orf122 SUPT3H TADA3 FAM228B AMMECR1 DZIP1 SCMH1 PTBP3 ZNF428 TET3 MSI1
CCDC181 KLHDC9 XRN1 WIZ ELOB RELCH FAABTP PPP1R14A RAB28 MAP6 WDR26 JUP FBXL2 CRYZL1 NUTF2 GPR135 SPATC1L KLHL42 TET2 RREB1 GNA12 AMZ2P1 ATAD2B APH1A IAH1
CDC42BPA SRSF12 TSPYL5 PPP1R12C VAV3 MFF DNALI1 BBX ZNF239 EIF5A2 KLF3 DNAL1 C3orf70 DPCD TMEM154 CIBAR1 IL18 RPS19BP1 SCRG1 MGME1 DNAJC18 MRFAP1 ANKRD54 IFT81 CCDC92
LTB4R2 MORN2 SPECC1L CDK20 PTDSS2 ELF1 TP63 FHIP1A RUSC2 CCND2-AS1 SP1 TCEA2 KLF5 R3HCC1 TMEM9 IRAG1 IFT27 TSNAXIP1 ARHGAP35 LRTOMT B9D1 MPZL3 ARMC9 RWDD2A ARF6
DAPP1 CCDC90B RNF216 PPP2R2A LTB4R NIPAL1 CDR2 ZNF770 CENPS NELFE CETN2 OSCP1 MAF IFT54 REEP1 RNASEH2C PIERCE1 COX7A2 FRRS1 FAM184A PRRG4 ALS2CL IPPK LAD1 CRYBG1
FBXO48 LRIG2 ELOF1 CAMK1 ARK2N NME5 TIMM10B CREM ZFYVE26 EVPL RAMP1 TUSC1 RIOK3 PKP3 TPRG1 SDC1 SNX19 LARP4B DENND2C PCYT1A SMIM10 RCC2 ZNF750 SH3BP2 SLC39A3
ZNF610 PBXIP1 MYH14 HNRNPLL SOBP CASC2 LRRC73 TMEM219 CCDC24 RNF14 ZNF430 NECTIN4 ZNF583 C19orf33 CCDC74B SACK1B PRKCH ZSCAN18 BNIPL BMI1 FAM229B STARD5 RASSF8 AFG2B RAB31
CHLSN GPR87 GRHL1 GOLM2 RDH13 NAA38 PARD6A ZNF415 DXO TRIM29 NFE2L3 GSDMC OSBPL3 CARD14 SAE1 PRUNE2 SLC45A1 IRF6 ERI3 AP2B1 MPP2 ZNF470 NBEAL2 CBY1 CAPNS2
PTK6 PLEKHN1 EID1 ACTN1 CEP104 MAP1S C8orf88 THYN1 TUT7 ZBTB33 MACROH2A1 COPS6 LYPD3 RCOR1 CENPP IFT57 HECA RC3H1 ZFHX2 CGRRF1 PIP5K1C BICD2 N4BP3 BCL2L2 DDX24
METTL24 LRRCC1 BCL7B POT1-AS1 KAT6A SACK1C SCEL CCDC74A PTPA ZBTB7B PGLYRP3 THAP7 SEC22C DGKA BBS1 ACAP2 SACK1H SRP14 TRMT61A TNKS2 ALDH3B2 RTL6 RANBP17 LRCH2 PARK7

Transcription factor: CREB3 (cAMP responsive element binding protein 3)
